MP_ABNORMAL_VOCALIZATION
Mus musculus, MSigDB 2026.2.Mm, Mammalian Phenotype Ontology

an inability, decreased ability or altered ability to produce sound from the vocal organs; or a general increase or decrease in the production of vocal sound

Exact source: MP:0001529

Members (259):
Coq3, Otogl, Tesk2, Slc6a4, Gskip, Brinp2, Samd11, Fbp2, Cyp17a1, Zc3h13, Tfg, Lrrc41, Kcnv1, Tmem106a, Tbr1, Appbp2, Ctnnb1, Tbx1, Gphn, Arhgap21, Otud7a, Chrne, Snx33, Dync1li2, Ttc7b,
Fzd3, Cgref1, Adh5, Mettl6, Ccdc78, D5Ertd579e, Ubald1, Pogz, Jakmip1, Rbm6, Atp7a, Src, Cldn3, Krt25, Asap3, Ints7, Prrc2c, Inhbb, Mpl, Trim15, Dlgap4, Plp1, Tcf4, Pus1, Taok3,
Sec62, Slc39a10, Gtf2ird1, Ube3b, Cacna1c, Frmd6, Dhx38, Sox14, Tasor2, Nlgn4l, Kpna4, Dda1, Eif4ebp2, Cep63, Zdhhc16, Phldb1, Zer1, Srpx2, Fam24b, Srsf6, Tmem256, Hnrnph2, Utp20, Aars2, Dyrk1a,
Lpin3, Kynu, Akr1c14, Mical3, Myt1l, S2bpcox16, Ankrd52, D430041D05Rik, Tfrc, E2f6, Gm12695, Eps15l1, Lmod3, Tacr1, Lyplal1, Lrfn2, Rnf214, Celf6, Grin2d, Trim44, Oxtr, Hspb9, Samd9l, Dnajb2, Prodh,
Ephb4, Wfs1, Gnb1, Ttc12, Zc3h7a, Ccdc170, Ppp6c, Atp1a2, Trank1, Shank2, Mtm1, Cttnbp2, Zcchc4, Ppfia3, Fmr1, Plcb2, Ndufs4, 1600014C10Rik, Zcrb1, Ier3ip1, Grin1, Drd2, Nol9, Mprip, Arap1,
Mak16, Med12l, Eif4g1, Arid1b, Slc9a9, E2f4, Slc1a4, Sis, Atxn7l3, Iqsec2, Cep95, Itpr3, Dynll2, Nop14, Prr15l, Synm, Rigi, Dnmt3a, Hspd1, Cdc23, Atp9b, Klkb1, Tor1a, Semg1, Stk35,
Slc20a2, Dnajb4, Slc47a1, Foxp2, Gfpt2, Mypn, Ralgps1, Dlg4, Tspyl1, Palmd, Srsf5, Sh3rf2, Tomm20, Chrm2, Prex1, Mrgprg, Ttc7, Rhno1, Dusp18, Ints3, Lbr, Wdr81, Mier1, Ank2, Ube2i,
Ino80, Nexmif, Shank3, Adnp, Chrm5, Dhcr7, Sccpdh, Tmie, Nup153, Tmem97, Tm4sf4, Noxa1, Acot12, Nlgn3, Tspan11, Pigb, Cep350, Tcf20, Pmpca, Arhgap32, Fbxo21, Mvd, Pkmyt1, Setbp1, Cntnap2,
Cox10, Nalf1, Hnrnpu, Elp2, Dnase1l2, Taok1, 1700025G04Rik, Mapk6, Pfkfb4, Cobll1, Relch, Safb2, Mon2, Tmem131, St7, Masp1, Ptchd1, Pgm1, Tedc2, Tuba8, Cspp1, Popdc1, Cacna1h, Ssu2, Efna1,
Rnf144b, Nr2f1, Trpa1, Tubb2a, Emc10, Ache, Mkks, Cyb5a, Tsen15, Ap2a1, Eml4, Tnrc6c, Acap2, Chd8, Ism1, Gch1, Gipr, Slc41a2, Dync1h1, Ecpas, Cabp2, Prss56, Chrm4, Ppfia1, Nsf,
Xylt1, Brinp1, Zfp512, Ppfibp2, Rab28, Sf3b3, Tmc4, Elfn2, Emilin2
